Disease: nasal cavity cancer
Species: Xenopus tropicalis
Database: Alliance of Genome Resources disease annotations
Description: A respiratory system cancer that is located in the nasal cavity.
Identifier: DOID:10811
Synonyms: malignant neoplasm of nasal cavities; malignant tumor of the nasal cavity
Parent terms: is a respiratory system cancer; is a nasal cavity disease; is a Sinonasal Neoplasms
Child terms with annotated genes: nasal type extranodal NK/T-cell lymphoma (6); nasal cavity carcinoma (2)
Evidence codes: IEA electronic annotation

Associated genes (2):
- sox2 (SRY-box 2): implicated via orthology, IEA based on SOX2 (Hsa)
- tp53 (tumor protein p53): implicated via orthology, IEA based on TP53 (Hsa)

Further genes annotated to more specific terms (8):
- cd274 (CD274 molecule)
- clu (clusterin)
- fas (Fas cell surface death receptor)
- gpx3 (glutathione peroxidase 3)
- prdm1 (PR domain 1)
- smarcb1 (SWI/SNF related BAF chromatin remodeling complex subunit B1)
- stat3 (signal transducer and activator of transcription 3 gene 1)
- stat3.2 (signal transducer and activator of transcription 3, gene 2)
